Organism: Homo sapiens
Source: Probes & Drugs

Targets (12):
- AKR1C2 (aldo-keto reductase family 1 member C2): biochemical pActivity 5.96
- AKR1C3 (aldo-keto reductase family 1 member C3): biochemical pActivity 6.66
- APH1A (aph-1A gamma-secretase subunit): biochemical pActivity 4.4
- APH1B (aph-1B gamma-secretase subunit): biochemical pActivity 4.4
- APP (amyloid beta precursor protein): biochemical pActivity 4.85; cellular pActivity 4.39
- CYP2C19 (cytochrome P450 family 2 subfamily C member 19): cellular pActivity 4.6
- CYP2C9 (cytochrome P450 family 2 subfamily C member 9): cellular pActivity 4.42
- CYP3A4 (cytochrome P450 family 3 subfamily A member 4): cellular pActivity 4.32
- NCSTN (nicastrin): biochemical pActivity 4.4
- PSEN1 (presenilin 1): biochemical pActivity 4.4
- PSEN2 (presenilin 2): biochemical pActivity 4.4
- PSENEN (presenilin enhancer, gamma-secretase subunit): biochemical pActivity 4.4

Compound: Itanapraced
